lum
Homo sapiens, Harmonizome dataset GeneRIF Biological Term Annotations

lumican. This gene encodes a member of the small leucine-rich proteoglycan (SLRP) family that includes decorin, biglycan, fibromodulin, keratocan, epiphycan, and osteoglycin. In these bifunctional molecules, the protein moiety binds collagen fibrils and the highly charged hydrophilic glycosaminoglycans regulate interfibrillar spacings. Lumican is the major keratan sulfate proteoglycan of the cornea but is also distributed in interstitial collagenous matrices throughout the body. Lumican may regulate collagen fibril organization and circumferential growth, corneal transparency, and epithelial cell migration and tissue repair. [provided by RefSeq, Jul 2008] (NCBI Entrez Gene Database, 4060)

Set type: biological term
Association: gene-biological term associations from literature-supported statements describing functions of genes
Measurement: association by literature curation

Genes (10):
PITX2, PDGFC, LUM, NRG1, PDE3B, FOXC1, KERA, PKD2, DCN, EPYC
